Gene set: PMC3412851-pone.0042377.s001.xls-120T Vs 120N up-Unnamed 22
Species: Homo sapiens
Database: Enrichr library Rummagene signatures
Study: PMC3412851
Set type: gene sets mined from supplementary tables of open-access papers
Resource: https://rummagene.com/

Labelled up (358):
PEX11B, CMTM6, TMEM44, SERF1A, GLS, SVIL, RGMB, TAP1, DDX3X, LIMS1, PRLR, SGPP2, AIMP2, AKR1C1, FBRS, MIGA1, HJV, PRRC2C, CUL1, PCYT1B, BZW1, IGFBP7, NEGR1, OIT3, ATF7IP,
KIAA1671, DPM2, ST6GALNAC6, AKT3, ITCH, EEF2KMT, CLEC4A, ZC3H11A, SRGAP1, STIM1, PDIA5, SLC9B1, CFLAR, DHFR, OSBPL9, MRPS27, PCDH11Y, TMC1, TSHZ2, FER, FTO, PRSS57, GRIN2B, AK1, GDF11,
JAM3, HINT1, P3H2, RNF115, WDFY4, ZNF841, GPHRA, TMEM131, PDIA3, ZNF8, SMARCA5, EGFLAM, EEIG1, TNRC6B, EPB41L4A, TFCP2, TVP23C-CDRT4, STAU1, PDS5A, SEC14L1, ELAPOR2, DUSP4, NEK7, FMN2, RCOR1,
ITPRIPL2, ITGA10, ORMDL2, DYNLL1, KLF17, PDZK1, PMS2, SENP7, INVS, AKR1C3, DPYD, KMT2C, SLC15A3, FEM1C, SMN2, YY1AP1, SRPK2, CIAO2B, NIM1K, HNRNPA1L3, PCDH11X, ABL2, BRCA1, IFT172, NSD1,
POLR3C, UBE2L3, ST6GALNAC4, GPHRB, FANCC, COXFA4L2, SLC2A14, PIAS3, DHFR2, ROBO2, FAM86B1, CD44, LST1, RCC1, IRAK3, ASH1L, ANXA2, FRK, HOXA1, KCNQ3, DDX10, BIRC5, AAGAB, TPST2, ENOPH1,
GALNT10, ADAMTS2, TLDC2, SGK3, C1RL, STX3, RASA2, ARMC9, SPIN1, GIGYF2, PSMD14, GALNT18, DMD, RPGRIP1L, NR3C1, ATP6V0E2, ATRN, HELZ, KLF6, SKAP2, ANKRD35, AMY2B, PJA2, AMY1B, SEMA4D,
EPS15L1, LSG1, TLK2, DTWD2, IGLL5, GJD3, TESC, SAP30L, NOP56, TESK2, CASTOR3P, H2AJ, SLC4A5, NYX, PDE8B, CDH12, AGAP1, POLR3GL, ILRUN, TTC39C, SET, FAM110A, UBE2L5, CCL4L1, ENG,
GNA14, RAB3GAP2, MCMDC2, ZNF836, ARMC2, ZNF286A, PRKCQ, TP63, KALRN, EXOC6B, LPP, DENND3, FRAS1, SLC2A3, NOP14, GON4L, ZEB2, C8orf44-SGK3, HIKESHI, RAB7A, SYNE1, JMJD1C, SCCPDH, FAM86B2, ZC3H11B,
SLC22A5, SHMT2, EXOC4, AGPAT4, FKBP5, TRIM2, PTPN14, SOD2, HNRNPA1L2, LHPP, TVP23B, PIN4, RPS2, KIF13A, SRSF1, TNPO3, AVL9, MELTF, LIX1L, GNAI3, CYREN, COPA, LCORL, DESI2, DLAT,
CD160, NUP153, TMEM132A, BTBD19, CAMTA1, SETD7, RNF11, SLC38A2, ALDH1A3, RNF13, GLB1, LAMA3, PIKFYVE, ZNF668, AKR1C2, TRNAU1AP, EPS15, AMY1C, PSMA8, ZNF267, LYST, MLLT10, ST3GAL1, SARNP, TOP1,
CDC73, MAP7, ASXL2, ANKRD34A, GOLPH3, HNRNPA1, ZNF318, TJP1, SCML2, AMY1A, LRRFIP1, TNPO1, DIAPH1, SP3, CDC27, ATG10, PDE4DIP, AXDND1, RAB5IF, VWA8, RALGPS2, CATSPER2, GAB1, ZNF496, TSBP1,
CASTOR2, ADAMTS6, HP1BP3, CCL4, RBM34, NAALADL2, TVP23C, TMX2, EDA, MSRB3, HYCC2, CRLS1, SLA2, ZDHHC20, FLRT2, SLC75A1, LAMA5, ZNFX1, CASK, RAD51B, SPECC1L, CES2, SFMBT2, NTN4, ALS2,
PAM, CEP295, AMY2A, SUMO1, ODC1, LOXL1, HNRNPU, SIDT1, ADAMTSL1, PIP5KL1, PDZK1P1, PTCD2, DDX5, TBL2, ATP7B, ECSIT, SLC22A4, NCR3, ZNF286B, GRAMD1C, RAB10, UBAC2, DESI1, IRF2BP2, PTPRC,
ARHGAP40, ANXA2P2, CMIP, SND1, LRRK1, EYA2, MCTP2, CCL4L2, PSMB8, SMN1, TMEM140, AKR1C4, NTM, NUDT17, IL17RA, UBE3A, MET, TXNIP, SERF1B, CPEB3, HNRNPDL, IGLL1, GGNBP2, WDFY2, MED30,
MDM2, CBX5, KIF11, SETSIP, CAP2, EIF4A1, ATP6V1G3, ZYX
